FARNESYL DIPHOSPHATE
Homo sapiens, Probes & Drugs

Targets (6):
- RAM1: biochemical pActivity 7.12
- FNTA (farnesyltransferase, CAAX box, subunit alpha): biochemical pActivity 8.7
- FDFT1 (farnesyl-diphosphate farnesyltransferase 1): modulator; biochemical pActivity 5.58
- RAM2: biochemical pActivity 7.12
- MVK (mevalonate kinase): feedback inhibitor; biochemical pActivity 7.24
- FNTB (farnesyltransferase, CAAX box, subunit beta): biochemical pActivity 8.7
